congenital nonspherocytic hemolytic anemia 8
Rattus norvegicus, Alliance of Genome Resources disease annotations

A congenital nonspherocytic hemolytic anemia that has material basis in homozygous or compound heterozygous mutation in the UMPH1 gene (NT5C3A) on chromosome 7p14.

Identifier: DOID:0051007
Synonyms: CNSHA8; hemolytic anemia due to P5N deficiency; HEMOLYTIC ANEMIA DUE TO PYRIMIDINE 5' NUCLEOTIDASE DEFICIENCY; Hemolytic Anemia due to Pyrimidine 5-Prime Nucleotidase Deficiency; Hemolytic Anemia due to UMPH1 Deficiency; Hemolytic Anemia due to Uridine 5-Prime Monophosphate Hydrolase Deficiency
Parent terms: is a autosomal recessive disease; is a congenital nonspherocytic hemolytic anemia
Evidence codes: IEA electronic annotation

Associated genes (1):
- Nt5c3a (5'-nucleotidase, cytosolic IIIA): implicated via orthology, IEA based on NT5C3A (Hsa)
